Organism: Saccharomyces cerevisiae S288C
Source: Gene Ontology annotations
Aspect: cellular component
Evidence codes: IEA electronic annotation; IMP mutant phenotype; NAS non-traceable author statement

Genes annotated directly (5):
- CAM1: part of, NAS PMID:3528160
- EFB1: part of, NAS PMID:3528160; IMP PMID:8420802; IEA
- TEF1: part of, NAS PMID:3528160
- TEF2: part of, NAS PMID:3528160
- TEF4: part of, NAS PMID:3528160

GO term: eukaryotic translation elongation factor 1 complex
A multisubunit nucleotide exchange complex that binds GTP and aminoacyl-tRNAs, and catalyzes their codon-dependent placement at the A-site of the ribosome. In humans, the complex is composed of four subunits, alpha, beta, delta and gamma.
Identifier: GO:0005853
Parent terms: is a protein-containing complex; part of cytoplasm
